Relations of Homo sapiens ZCCHC8 in curated interaction databases, through Pathway Commons

ZCCHC8 interacts with ACTC1 (BioGRID) [PMID 30890647]; AGRN (BioGRID) [PMID 29872149]; APP (BioGRID) [PMID 21832049]; AR (BioGRID) [PMID 33640491]; ASH2L (BioGRID) [PMID 34079125]; ATF1 (BioGRID) [PMID 29884807]; ATG16L1 (BioGRID) [PMID 30196744]; B2M (IntAct) [PMID 28169297]; BASP1 (BioGRID) [PMID 35831314]; BMI1 (BioGRID) [PMID 24457600]; BRCA1 (IntAct/BioGRID) [PMID 17525332]; C1D (IntAct/BioGRID) [PMID 28514442, 33961781]; CAT (IntAct/BioGRID) [PMID 29568061]; CCDC6 (BioGRID) [PMID 26496610]; CHD3 (BioGRID) [PMID 28977666]; CHD4 (BioGRID) [PMID 28977666, 32744500]; CLK2 (IntAct/BioGRID) [PMID 23602568, 28514442, 33961781]; COX4I1 (BioGRID) [PMID 34079125]; CPSF6 (BioGRID) [PMID 35271311]; CSNK2A1 (IntAct/BioGRID) [PMID 32707033]; CUL3 (IntAct/BioGRID) [PMID 21145461]; CYP2C9 (BioGRID) [PMID 34079125]; DDA1 (BioGRID) [PMID 37689310]; DDX21 (BioGRID) [PMID 35271311]; DHX40 (BioGRID) [PMID 34079125].
ZCCHC8 interacts with DHX9 (BioGRID) [PMID 35271311]; DIS3L (BioGRID) [PMID 24981860]; DOT1L (BioGRID) [PMID 35850772]; DROSHA (BioGRID) [PMID 24778252]; DYRK2 (IntAct) [PMID 32707033]; EIF4E2 (BioGRID) [PMID 24981860]; ESR1 (IntAct/BioGRID) [PMID 31527615]; ESR2 (BioGRID) [PMID 29509190]; EWSR1 (BioGRID) [PMID 29884807]; EXOSC1 (IntAct/BioGRID) [PMID 24981860, 28514442, 33961781]; EXOSC10 (BioGRID) [PMID 24981860, 29395067]; EXOSC2 (BioGRID) [PMID 24981860, 33961781]; EXOSC3 (IntAct/BioGRID) [PMID 24981860, 26186194, 28514442, 33961781]; EXOSC4 (BioGRID) [PMID 24981860, 33961781]; EXOSC5 (IntAct/BioGRID) [PMID 24981860, 33961781]; EXOSC6 (BioGRID) [PMID 24981860]; EXOSC7 (IntAct/BioGRID) [PMID 24981860, 26186194, 28514442, 33961781]; EXOSC8 (IntAct/BioGRID) [PMID 24981860, 26186194, 28514442, 33961781]; EXOSC9 (BioGRID) [PMID 24981860]; EZH2 (BioGRID) [PMID 27634302]; FBXO21 (IntAct) [PMID 26085330]; FUS (IntAct/BioGRID) [PMID 27460707, 29884807]; GBA1 (IntAct/BioGRID) [PMID 26496610]; GIGYF2 (BioGRID) [PMID 24981860]; GLDC (BioGRID) [PMID 34244482].
ZCCHC8 interacts with H4C1 (BioGRID) [PMID 30804502]; H4C11 (BioGRID) [PMID 30804502]; H4C12 (BioGRID) [PMID 30804502]; H4C13 (BioGRID) [PMID 30804502]; H4C14 (BioGRID) [PMID 30804502]; H4C15 (BioGRID) [PMID 30804502]; H4C16 (BioGRID) [PMID 30804502]; H4C2 (BioGRID) [PMID 30804502]; H4C3 (BioGRID) [PMID 30804502]; H4C4 (BioGRID) [PMID 30804502]; H4C5 (BioGRID) [PMID 30804502]; H4C6 (BioGRID) [PMID 30804502]; H4C8 (BioGRID) [PMID 30804502]; H4C9 (BioGRID) [PMID 30804502]; HBS1L (BioGRID) [PMID 24981860]; HDAC1 (BioGRID) [PMID 34709266]; HNF4A (BIND) [PMID 14988562]; HNRNPD (BioGRID) [PMID 26318153]; HNRNPF (IntAct/BioGRID) [PMID 28514442]; HNRNPH1 (BioGRID) [PMID 35271311]; HNRNPL (BioGRID) [PMID 35271311]; HNRNPUL2 (BioGRID) [PMID 33961781]; INPPL1 (BioGRID) [PMID 26344197]; ITFG1 (BioGRID) [PMID 25437307]; KCTD6 (BioGRID) [PMID 33961781].
ZCCHC8 interacts with KDM1A (BioGRID) [PMID 34709266]; KPNA1 (BioGRID) [PMID 33961781]; LIMA1 (BioGRID) [PMID 35831314]; LIN28A (IntAct) [PMID 34816099]; LUC7L (BioGRID) [PMID 26186194]; MAD2L1 (BioGRID) [PMID 33961781]; MAP1LC3A (IntAct) [PMID 20562859]; MATR3 (BioGRID) [PMID 29884807]; MECOM (BioGRID) [PMID 30462309]; MEN1 (BioGRID) [PMID 35850772]; MIB1 (BioGRID) [PMID 31462741]; MICB (BioGRID) [PMID 22939629]; MKI67 (IntAct/BioGRID) [PMID 26949251]; MPHOSPH6 (BioGRID) [PMID 24981860, 33961781]; MTREX (IntAct/BioGRID) [PMID 16263084, 24981860, 27905398, 29844170, 35831314]; MYC (BioGRID) [PMID 30415952, 35013218, 36424410]; MYCN (BioGRID) [PMID 35013218]; NAA40 (BioGRID) [PMID 33916271]; NCBP1 (IntAct) [PMID 32960270]; NCBP2 (IntAct/BioGRID) [PMID 26382858, 26496610, 32960270]; NTRK1 (BioGRID) [PMID 25921289]; OASL (IntAct/BioGRID) [PMID 30833792]; PABPC5 (BioGRID) [PMID 33961781]; PCM1 (BioGRID) [PMID 26496610]; PHF21A (BioGRID) [PMID 34709266].
ZCCHC8 interacts with PLEKHA4 (BioGRID) [PMID 31091453]; POLR1E (BioGRID) [PMID 34079125]; POLR1G (BioGRID) [PMID 34079125]; POLR2C (BioGRID) [PMID 34079125]; PPP2R1A (IntAct/BioGRID) [PMID 19156129, 28330616, 33961781]; PPP2R2A (IntAct/BioGRID) [PMID 28330616]; PPP2R2B (IntAct/BioGRID) [PMID 19156129, 28330616, 33961781]; PPP2R2C (IntAct/BioGRID) [PMID 26186194, 28514442]; PPP2R2D (IntAct/BioGRID) [PMID 19156129, 28330616, 28514442, 33961781]; PRKN (BioGRID) [PMID 35509820]; PRPF40A (BIND/IntAct/BioGRID/HPRD) [PMID 15231748]; PSMA1 (BioGRID) [PMID 22939629]; PSMB6 (BioGRID) [PMID 22939629]; PSMC2 (BioGRID) [PMID 22939629]; PSMC4 (BioGRID) [PMID 22939629, 35831314]; PSMC5 (BioGRID) [PMID 22939629]; PSMD13 (BioGRID) [PMID 22939629]; PYHIN1 (BioGRID) [PMID 28077445]; RBM11 (IntAct/BioGRID) [PMID 26186194, 28514442, 33961781, 35914814]; RBM4B (IntAct/BioGRID) [PMID 26186194, 28514442, 33961781]; RBM7 (IntAct/BioGRID) [PMID 16263084, 24981860, 26186194, 26344197, 26496610, 27905398 and 4 more]; RC3H2 (BioGRID) [PMID 30209976]; RCOR1 (BioGRID) [PMID 34709266]; RET (IntAct/BioGRID) [PMID 26496610]; RIOK1 (BioGRID) [PMID 21081503].
ZCCHC8 interacts with RNF2 (BioGRID) [PMID 24457600]; RPA1 (BioGRID) [PMID 24332808]; RPA2 (BioGRID) [PMID 24332808]; RPA3 (BioGRID) [PMID 24332808]; SF3B2 (BioGRID) [PMID 35831314]; SIRT7 (BioGRID) [PMID 22586326]; SLC4A1AP (BioGRID) [PMID 35831314]; SLIRP (BioGRID) [PMID 32877691]; SNCA (IntAct/BioGRID) [PMID 26496610]; SNRNP70 (BioGRID) [PMID 29802200]; SNRPA (BioGRID) [PMID 35271311]; SNRPB (BioGRID) [PMID 35271311]; SNRPC (BioGRID) [PMID 33961781, 35271311]; SOX2 (IntAct/BioGRID) [PMID 23667531]; SRSF7 (BioGRID) [PMID 33961781]; SSRP1 (BioGRID) [PMID 35271311]; SUN2 (IntAct/BioGRID) [PMID 30833792]; TAF15 (BioGRID) [PMID 29884807]; TERF2IP (BioGRID) [PMID 34079125]; THOC1 (BioGRID) [PMID 22939629]; THOC6 (BioGRID) [PMID 22939629]; TIPARP (BioGRID) [PMID 35439318]; TLK2 (IntAct) [PMID 33323470]; TOP1 (BioGRID) [PMID 35271311]; TRIM24 (BioGRID) [PMID 31753913].
ZCCHC8 interacts with TRIM67 (BioGRID) [PMID 36215168]; TXNDC9 (BioGRID) [PMID 22939629]; U2AF1 (BioGRID) [PMID 22939629]; U2AF2 (BioGRID) [PMID 22939629]; USP28 (BioGRID) [PMID 22939629]; USP7 (BioGRID) [PMID 22939629]; XPO1 (BioGRID) [PMID 26673895]; YWHAB (IntAct/BioGRID) [PMID 24255178]; YWHAH (IntAct/BioGRID) [PMID 28514442, 36931259]; ZC3H15 (BioGRID) [PMID 22939629]; ZC3H18 (IntAct/BioGRID) [PMID 28514442, 29298432, 33961781]; ZRANB1 (BioGRID) [PMID 35944360].
ZCCHC8 is in a complex with ALYREF (CORUM) [PMID 11991638]; AQR (CORUM) [PMID 11991638]; CACTIN (CORUM) [PMID 11991638]; CDC40 (CORUM) [PMID 11991638]; CDC5L (CORUM) [PMID 11991638]; CRNKL1 (CORUM) [PMID 11991638]; CWC15 (CORUM) [PMID 11991638]; CWC22 (CORUM) [PMID 11991638]; CWC27 (CORUM) [PMID 11991638]; DDX23 (CORUM) [PMID 11991638]; DDX41 (CORUM) [PMID 11991638]; DDX5 (CORUM) [PMID 11991638]; DHX35 (CORUM) [PMID 11991638]; DHX38 (CORUM) [PMID 11991638]; DHX8 (CORUM) [PMID 11991638]; EFTUD2 (CORUM) [PMID 11991638]; EIF4A3 (CORUM) [PMID 11991638]; ESS2 (CORUM) [PMID 11991638]; FRG1 (CORUM) [PMID 11991638]; GPATCH1 (CORUM) [PMID 11991638]; HNRNPA1 (CORUM) [PMID 11991638]; HNRNPA2B1 (CORUM) [PMID 11991638]; HNRNPA3 (CORUM) [PMID 11991638]; HNRNPC (CORUM) [PMID 11991638]; HNRNPF (CORUM) [PMID 11991638].
ZCCHC8 is in a complex with HNRNPH1 (CORUM) [PMID 11991638]; HNRNPK (CORUM) [PMID 11991638]; HNRNPM (CORUM) [PMID 11991638]; HNRNPR (CORUM) [PMID 11991638]; HNRNPU (CORUM) [PMID 11991638]; ISY1 (CORUM) [PMID 11991638]; LSM2 (CORUM) [PMID 11991638]; LSM3 (CORUM) [PMID 11991638]; MAGOH (CORUM) [PMID 11991638]; MTREX (IntAct/CORUM) [PMID 11991638, 14681455, 21855801, 27905398]; PABPC1 (CORUM) [PMID 11991638]; PLRG1 (CORUM) [PMID 11991638]; PNN (CORUM) [PMID 11991638]; PPIE (CORUM) [PMID 11991638]; PPIL1 (CORUM) [PMID 11991638]; PPIL3 (CORUM) [PMID 11991638]; PPWD1 (CORUM) [PMID 11991638]; PRP4K (CORUM) [PMID 11991638]; PRPF19 (CORUM) [PMID 11991638]; PRPF6 (CORUM) [PMID 11991638]; PRPF8 (CORUM) [PMID 11991638]; RALY (CORUM) [PMID 11991638]; RBM22 (CORUM) [PMID 11991638]; RBM7 (IntAct/CORUM) [PMID 14681455, 21855801, 27905398]; RBM8A (CORUM) [PMID 11991638].
ZCCHC8 is in a complex with RBMX (CORUM) [PMID 11991638]; SART1 (CORUM) [PMID 11991638]; SF3A1 (CORUM) [PMID 11991638]; SF3A2 (CORUM) [PMID 11991638]; SF3A3 (CORUM) [PMID 11991638]; SF3B1 (CORUM) [PMID 11991638]; SF3B2 (CORUM) [PMID 11991638]; SF3B3 (CORUM) [PMID 11991638]; SLU7 (CORUM) [PMID 11991638]; SNRNP200 (CORUM) [PMID 11991638]; SNRNP40 (CORUM) [PMID 11991638]; SNRPA1 (CORUM) [PMID 11991638]; SNRPB (CORUM) [PMID 11991638]; SNRPB2 (CORUM) [PMID 11991638]; SNRPD1 (CORUM) [PMID 11991638]; SNRPD2 (CORUM) [PMID 11991638]; SNRPD3 (CORUM) [PMID 11991638]; SNRPE (CORUM) [PMID 11991638]; SNRPF (CORUM) [PMID 11991638]; SNRPG (CORUM) [PMID 11991638]; SNW1 (CORUM) [PMID 11991638]; SRRM1 (CORUM) [PMID 11991638]; SRRM2 (CORUM) [PMID 11991638]; SRSF1 (CORUM) [PMID 11991638]; SYF2 (CORUM) [PMID 11991638].
ZCCHC8 is in a complex with SYNCRIP (CORUM) [PMID 11991638]; TFIP11 (CORUM) [PMID 11991638]; U2AF1 (CORUM) [PMID 11991638]; WDR83 (CORUM) [PMID 11991638]; XAB2 (CORUM) [PMID 11991638].